androstan-3-alpha,17-beta-diol dehydrogenase activity (GO:0047044)
Mus musculus, miEAA, GO Annotations indirect mature

microRNAs (11):
mmu-miR-501-3p mmu-miR-1190 mmu-miR-3063-3p mmu-miR-763 mmu-miR-3076-3p mmu-miR-201-5p mmu-miR-1958 mmu-miR-500-3p mmu-miR-466i-3p mmu-miR-1912-3p mmu-miR-5113
